Organism: Mus musculus
Source: miEAA, miRTarBase mature

microRNAs (1):
mmu-miR-7b-5p

microRNA set: Aes
